Latilactobacillus sakei: curated Gene Ontology annotations
Source: UniProt-GOA
Evidence codes: ISS sequence or structural similarity

arginine:ornithine antiporter activity (molecular function, GO:0043858)
- arcD (Arginine/ornithine antiporter): enables, ISS

beta-galactosidase activity (molecular function, GO:0004565)
- lacM (Beta-galactosidase small subunit): enables, ISS
- lacL (Beta-galactosidase large subunit): enables, ISS

phosphoenolpyruvate-protein phosphotransferase activity (molecular function, GO:0008965)
- ptsI (Phosphoenolpyruvate-protein phosphotransferase): enables, ISS
